STRv D1 NUDAP MSN, allen brain
Homo sapiens, Human Reference Atlas ASCT+B tables

Located in: ventral striatum
Organ: allen brain
References: https://doi.org/10.64898/2025.12.15.694504

Gene markers (2):
- TLL1 (tolloid like 1)
- NPFFR2 (neuropeptide FF receptor 2)
